Compound: PD181576
Species: Homo sapiens
Database: Probes & Drugs

Targets (6):
- ADRA1A (adrenoceptor alpha 1A): biochemical pActivity 5.76
- ADRA2B (adrenoceptor alpha 2B): biochemical pActivity 6.91
- ADRA2A (adrenoceptor alpha 2A): biochemical pActivity 6.91
- ADRA1D (adrenoceptor alpha 1D): biochemical pActivity 5.76
- ADRA1B (adrenoceptor alpha 1B): biochemical pActivity 5.76
- ADRA2C (adrenoceptor alpha 2C): biochemical pActivity 6.91
